Organism: Danio rerio
Source: ZFIN single-gene phenotypes, by affected structure or process
Aspect: biological process

Genes whose perturbation gives this phenotype (3):
- chd7 (chromodomain helicase DNA binding protein 7): (decreased process quality) hkz04tTg; nz50Tg + MO2-chd7 ZDB-PUB-180122-2
- socs1a (suppressor of cytokine signaling 1a): (decreased occurrence) fr101Tg + MO3-socs1a ZDB-PUB-170308-8
- zbtb17 (zinc finger and BTB domain containing 17): (decreased occurrence) fr101Tg + MO1-zbtb17 ZDB-PUB-170308-8

Further genes annotated to more specific terms (1):
- ccl25a (C-C motif chemokine ligand 25a)

Phenotype: T cell migration
The movement of a T cell within or between different tissues and organs of the body.
Identifier: GO:0072678
Synonyms: T lymphocyte migration; T-cell migration; T-lymphocyte migration
Parent terms: is a lymphocyte migration
Child terms with annotated genes: thymocyte migration (1)
